Organism: Homo sapiens
Source: Harmonizome dataset GO Biological Process Annotations 2025
Set type: biological process
Association: gene-biological process associations from curated gene annotations
Measurement: association by literature curation

Genes (9):
- BMP4 (bone morphogenetic protein 4)
- DDX5 (DEAD-box helicase 5)
- HRAS (HRas proto-oncogene, GTPase)
- NFKB1 (nuclear factor kappa B subunit 1)
- RC3H1 (ring finger and CCCH-type domains 1)
- RC3H2 (ring finger and CCCH-type domains 2)
- RELA (RELA proto-oncogene, NF-kB subunit)
- SMAD3 (SMAD family member 3)
- TGFB1 (transforming growth factor beta 1)

Gene list: regulation of miRNA metabolic process
Any process that modulates the frequency, rate or extent of miRNA metabolic process. (Gene Ontology, GO_2000628)
Link: http://amigo.geneontology.org/amigo/term/GO:2000628
